Relations of Homo sapiens BRWD1 in MSigDB transcription factor motif sets, through Pathway Commons

BRWD1 has its expression controlled by PCBP1; SP1.